Organism: Macaca mulatta
Source: Gene Ontology annotations
Aspect: cellular component
Evidence codes: IBA biological aspect of ancestor; IDA direct assay; IEA electronic annotation

Genes annotated directly (7):
- A0A5F8AJB8: is active in, IBA
- GNB5 (G protein subunit beta 5): located in, IEA
- GUCA1A (guanylate cyclase activator 1A): is active in, IBA | located in, IEA
- GUCA1B (guanylate cyclase activator 1B): is active in, IBA
- RD3 (RD3 regulator of GUCY2D): located in, IEA
- RGS9 (regulator of G protein signaling 9): located in, IEA
- SLC24A4 (solute carrier family 24 member 4): located in, IDA PMID:28650316; IEA

GO term: cone photoreceptor outer segment
The outer segment of a vertebrate cone photoreceptor that contains membrane discs that are contiguous with the ciliary membrane and containing opsin photoreceptor proteins.
Identifier: GO:0120199
Parent terms: is a photoreceptor outer segment
